# ox40

Organism: Homo sapiens
Source: Harmonizome dataset GeneRIF Biological Term Annotations
Set type: biological term
Association: gene-biological term associations from literature-supported statements describing functions of genes
Measurement: association by literature curation

Genes (12):
- CCL20 (C-C motif chemokine ligand 20)
- BCL2 (BCL2 apoptosis regulator)
- IL10 (interleukin 10)
- TSLP (thymic stromal lymphopoietin)
- TRAF2 (TNF receptor associated factor 2)
- TNFRSF8 (TNF receptor superfamily member 8)
- CD70 (CD70 molecule)
- TNFRSF9 (TNF receptor superfamily member 9)
- TNFSF4 (TNF superfamily member 4)
- TNFRSF4 (TNF receptor superfamily member 4)
- AKT1 (AKT serine/threonine kinase 1)
- BCL2L1 (BCL2 like 1)
